Disease: Senior-Loken syndrome 8
Species: Drosophila melanogaster
Database: Alliance of Genome Resources disease annotations
Description: A Senior-Loken syndrome that has material basis in homozygous or compound heterozygous mutation in the WDR19 gene on chromosome 4p14.
Identifier: DOID:0061282
Synonyms: SLSN8
Parent terms: is a Senior-Loken syndrome
Evidence codes: IEA electronic annotation

Associated genes (1):
- Oseg6 (Outer segment 6): implicated via orthology, IEA based on WDR19 (Hsa)
